Phenotype: decreased bis(5'-nucleosyl)-tetraphosphatase (asymmetrical) activity
Species: Schizosaccharomyces pombe
Database: PomBase single-locus phenotype annotations
Description: A molecular function phenotype in which the observed rate of bis(5'-nucleosyl)-tetraphosphatase (asymmetrical) activity is decreased.
Identifier: FYPO:0006582
Synonyms: reduced bis(5'-nucleosyl)-tetraphosphatase (asymmetrical) activity
Parent terms: is a decreased catalytic activity; is a abnormal bis(5'-nucleosyl)-tetraphosphatase (asymmetrical) activity

Genes whose perturbation gives this phenotype (1):
- aph1 (bis(5'-nucleosidyl)-tetraphosphatase): aph1-PR1319::ura4 (disruption, Not assayed or wild type, Enzyme assay data) PMID:10970777
